Organism: Homo sapiens
Source: DGIdb

Targets (5):
- KDR (kinase insert domain receptor): inhibitor; ChEMBL
- FLT1 (fms related receptor tyrosine kinase 1): inhibitor; ChEMBL
- KIT (KIT proto-oncogene, receptor tyrosine kinase): inhibitor; ChEMBL
- FLT4 (fms related receptor tyrosine kinase 4): inhibitor; ChEMBL
- PDGFRB (platelet derived growth factor receptor beta): inhibitor; ChEMBL

Compound: TIVOZANIB HYDROCHLORIDE
